metanephric capsule development
Macaca mulatta, Gene Ontology annotations

The process whose specific outcome is the progression of the metanephric capsule over time, from its formation to the mature structure. The metanephric capsule is the tough fibrous layer surrounding the metanephros, covered in a thick layer of perinephric adipose tissue. It provides some protection from trauma and damage.

Identifier: GO:0072213
Parent terms: is a renal capsule development; part of metanephros development
Child terms with annotated genes: metanephric capsule morphogenesis (1)
Aspect: biological process
Evidence codes: IEA electronic annotation

Genes annotated directly (1):
- FOXD1 (forkhead box D1): involved in, IEA
